Transcription factor: Pknox1 (Pbx/knotted 1 homeobox)
Species: Mus musculus
Database: TFLink, small- and large-scale evidence

Targets (3815):
1700020L13Rik 1700056E22Rik 1810049J17Rik 2010315B03Rik 2210418O10Rik 2310022A10Rik 2310033P09Rik 2410002F23Rik 2610008E11Rik 2810408A11Rik 3300002I08Rik 4921504E06Rik 4930519G04Rik 4930522L14Rik 4930550C14Rik 4930583I09Rik 4933424G06Rik 4933428M09Rik 6430548M08Rik 6430550D23Rik 9430015G10Rik A230052G05Rik A430033K04Rik A630023A22Rik A730061H03Rik
AA474408 Aak1 Aamdc Aamp Aars1 Aars2 Aasdhppt Abca1 Abca7 Abcb1b Abcb8 Abcb9 Abcc10 Abcd1 Abhd11 Abhd14a Abhd14b Abhd17b Abhd2 Abhd4 Abhd5 Abhd8 Abl1 Ablim1 Abtb1
Acaa1a Acaa2 Acad9 Acap2 Acap3 Acat2 Acat3 Acbd4 Acbd5 Acbd6 Ace Aco1 Aco2 Acot8 Acot9 Acox1 Acox3 Acp3 Acsf2 Acsl1 Acss2 Acss3 Actb Actl6a Actn1
Actn3 Actr1b Actr2 Actr3 Acyp1 Adad2 Adam15 Adam18 Adam32 Adam9 Adamts4 Adamts6 Adar Adcy7 Adcy9 Adcyap1 Add1 Adgrg1 Adgrl1 Adipor1 Adnp2 Adrm1 Aebp1 Aen Afdn
Afg1l Agap3 Ago1 Ago2 Agpat1 Agps Agtpbp1 Ahcy AI987944 Aim2 Aimp1 Aimp2 Aip Ajuba Ak1 Ak2 Ak5 Ak6 Akap1 Akap13 Akap5 Akap8 Akap8l Aknad1 Akr1b10
Akr1c14 Akr1e1 Akt1s1 Akt2 Aktip Aldh6a1 Alg10 Alg11 Alg12 Alg5 Alkbh1 Alkbh3 Alkbh4 Alkbh5 Alkbh6 Alkbh7 Alms1 Aloxe3 Alpk1 Alyref Amd1 Amer1 Ammecr1l Amot Amotl2
Ampd2 Anapc13 Anapc15 Anapc16 Anapc4 Anapc5 Ank2 Ankfy1 Ankhd1 Ankib1 Ankle1 Ankmy1 Ankmy2 Ankrd1 Ankrd10 Ankrd16 Ankrd27 Ankrd29 Ankrd35 Ankrd37 Ankrd50 Ankrd54 Anks3 Ankzf1 Ano10
Ano8 Anp32a Anp32e Antkmt Anxa2 Aox4 Ap1ar Ap1g1 Ap1m1 Ap2a1 Ap2m1 Ap3d1 Ap3m2 Ap3s1 Ap4e1 Ap4m1 Ap5m1 Ap5z1 Apbb2 Apex2 Aph1a Aph1b Apip Aplf Apmap
Apobec1 Apobec3 Apobr Apoh Apon Appl1 Aprt Araf Arf2 Arf6 Arfgap2 Arfip1 Arfrp1 Arg2 Arhgap1 Arhgap10 Arhgap11a Arhgap18 Arhgap19 Arhgap22 Arhgap29 Arhgap4 Arhgdib Arhgef1 Arhgef10
Arhgef10l Arhgef17 Arhgef9 Arid1a Arid3a Arid3b Arid4a Arid4b Arid5a Ark2c Arl10 Arl13b Arl2bp Arl4a Arl4c Arl5b Arl6ip4 Arl6ip6 Armc1 Armc6 Armc7 Armcx2 Armcx4 Arpc1a Arpc5l
Arrb2 Arrdc3 Arsa Arvcf Asap1 Asb1 Asb13 Ascc1 Asf1a Asf1b Asl Asnsd1 Asph Aspscr1 Atad2 Ate1 Atf2 Atf4 Atf5 Atf7 Atg10 Atg12 Atg2a Atg4d Atg7
Atg9a Atl2 Atmin Atosa Atosb Atp10d Atp1a3 Atp2c1 Atp5f1b Atp5f1c Atp5f1e Atp5if1 Atp5mc1 Atp5mk Atp5pd Atp6ap1 Atp6ap2 Atp6v0a1 Atp6v0a2 Atp6v0b Atp6v0d1 Atp6v1f Atp6v1g2 Atp7b Atp8b3
Atp9a Atpaf2 Atraid Atxn7l1 Atxn7l3b AU041133 Avil Avl9 Avpi1 AW554918 Axin1 Axin2 Axl Azin1 Azin2 B230307C23Rik B3galt1 B3galt6 B3gat3 B9d2 Baalc Babam1 Bacc1 Bace1 Bad
Bag4 Bag6 Bahcc1 Baiap2 Baiap2l1 Baiap2l2 Banp Bax Baz1a Baz1b Bbc3 Bbs12 Bbs9 Bbx BC025920 Bcap31 Bcar3 Bcas3 Bcat1 Bcat2 Bckdha Bcl2l1 Bcl2l11 Bcl2l12 Bcl6b
Bcl9 Bclaf1 Bcor Bcs1l Bdkrb1 Bdkrb2 Bend4 Bet1l Bex2 Bex3 Bgn Bicd2 Bicdl1 Birc5 Bivm Bloc1s5 Blvrb Bmal2 Bmf Bmp1 Bmp6 Bmpr2 Bms1 Bnc2 Bod1l
Bola2 Boll Borcs5 Borcs6 Borcs7 Bpgm Brat1 Brca1 Brca2 Brd2 Brf1 Bri3bp Brpf1 Brpf3 Brsk1 Brsk2 Brwd3 Bsdc1 Btbd10 Btbd9 Btd Btf3l4 Btg1 Bub3 Bud13
Bud23 Bysl Bzw2 C1d C1qtnf1 C1qtnf3 C1qtnf6 C1s1 Ca11 Ca12 Ca5b Cab39l Cabp1 Cachd1 Cacna1c Cacna1g Cactin Cacul1 Cad Cage1 Calcoco1 Cald1 Calm1 Calm2 Calm3
Calml4 Calr Calu Camk2b Camk2d Caml Camsap2 Camta1 Camta2 Cand1 Cant1 Canx Cap1 Caprin1 Caprin2 Capsl Capza1 Carinh Carm1 Cars1 Casc3 Caskin2 Casp3 Casp8ap2 Cast
Castor2 Casz1 Cat Catsper2 Catsperd Cavin2 Cbfa2t2 Cblb Cbx5 Cbx8 Ccar1 Ccar2 Ccdc102a Ccdc107 Ccdc112 Ccdc117 Ccdc12 Ccdc134 Ccdc146 Ccdc163 Ccdc167 Ccdc174 Ccdc18 Ccdc184 Ccdc28b
Ccdc32 Ccdc34 Ccdc47 Ccdc51 Ccdc61 Ccdc80 Ccdc85c Ccdc89 Ccdc9 Ccdc97 Ccl25 Ccl9 Ccm2 Ccn1 Ccn4 Ccnd3 Ccng1 Ccng2 Ccnk Ccnl1 Ccnl2 Ccnt1 Ccpg1 Ccser2 Cct3
Cct4 Cct7 Ccz1 Cd109 Cd27 Cd300lb Cd320 Cd36 Cd63 Cd68 Cd82 Cdadc1 Cdan1 Cdc14b Cdc16 Cdc25a Cdc25c Cdc34 Cdc42bpb Cdc42ep1 Cdc42ep3 Cdc42ep4 Cdc45 Cdc50a Cdc5l
Cdc6 Cdca2 Cdca3 Cdca5 Cdh15 Cdk11b Cdk13 Cdk16 Cdk19 Cdk20 Cdk2ap2 Cdk5r2 Cdk5rap3 Cdk6 Cdkn1b Cdkn2a Cdnf Cdon Cdpf1 Cdr2 Cdr2l Cdsn Cdv3 Cebpg Celf3
Celsr1 Cenpa Cenpc1 Cenpf Cenpk Cenpu Cenpw Cenpx Cep112 Cep131 Cep152 Cep162 Cep170 Cep192 Cep20 Cep290 Cep295 Cep44 Cep55 Cep57 Cep57l1 Cep76 Cep85 Cep85l Cep89
Cep95 Cept1 Cers6 Cetn3 Cetn4 Cfap184 Cfap410 Cfap57 Cfap97d1 Cggbp1 Cgref1 Cgrrf1 Chac1 Chaf1a Chchd2 Chchd2l2 Chchd3 Chchd5 Chchd7 Chd2 Chd6 Chd8 Chek2 Chfr Chka
Chkb Chmp2b Chpf Chpf2 Chst12 Chst15 Chst2 Chtf18 Chuk Ciao1 Ciao3 Ciart Cibar1 Cic Cilk1 Cip2a Cirbp Cirsr Cish Cit Ciz1 Ckap2l Cklf Cks1b Cks2
Clca3a1 Clca4b Clcc1 Clcn6 Cldn15 Clec16a Clic1 Cln3 Clpb Clspn Clstn3 Clta Cmc1 Cmpk1 Cmtr1 Cmtr2 Cnksr3 Cnn1 Cnnm2 Cnot1 Cnot11 Cnot3 Cnot6 Cnot6l Cnot8
Cnpy4 Cnrip1 Cntn1 Cntrl Col11a1 Col12a1 Col3a1 Col5a1 Col5a2 Colgalt1 Commd10 Comtd1 Copb2 Copg2 Cops2 Cops4 Cops7b Copz1 Coq6 Coq7 Coq8a Coq8b Cox14 Cox15 Cox16
Cox17 Cox20 Cox5b Cox5b-ps Cox6a1 Cox6b1 Cox6c Cox7a1 Cox7a2l Cox8a Cpd Cpeb3 Cpsf1 Cr1l Cracr2b Cramp1 Crat Creb1 Creb3 Creb3l2 Creb3l3 Crebl2 Creld2 Crk Crkl
Crlf2 Crlf3 Crls1 Crmp1 Crocc Crtc1 Cryzl1 Cs Csde1 Csf2 Csnk1d Csnk1g1 Csrp2 Cstad Cstdc2 Cstf2t Ctbp2 Ctbs Ctdspl Ctif Ctnnd1 Ctns Cttn Cttnbp2nl Ctu2
Cul4b Cul7 Cuta Cwc15 Cxcl10 Cyb5a Cyb5b Cyb5d2 Cyb5rl Cybc1 Cyc1 Cyfip2 Cyp2u1 Cyp51 Cyren Cyth2 D3Ertd751e D930020B18Rik Dab2ip Dach2 Dact3 Dad1 Dag1 Dap Dapk3
Dapp1 Dazap1 Dbn1 Dbnl Dcaf11 Dcaf12 Dcaf13 Dcaf15 Dcaf4 Dcaf7 Dcakd Dcbld2 Dclk1 Dctd Dctn2 Dctn3 Dcun1d4 Ddias Ddit3 Ddost Ddr1 Ddx19a Ddx20 Ddx24 Ddx27
Ddx39a Ddx39b Ddx41 Ddx42 Ddx49 Ddx50 Ddx52 Ddx54 Ddx56 Deaf1 Defa24 Defa30 Dele1 Dennd11 Dennd1b Dennd3 Dennd5b Derl1 Dgcr8 Dgkz Dhcr7 Dhodh Dhrs11 Dhrs3 Dhrs4
Dhrs7b Dhx15 Dhx16 Dhx32 Dhx34 Dhx35 Dhx36 Dhx9 Diaph2 Diaph3 Dip2b Dipk1b Dipk2a Disp1 Dkc1 Dlgap5 Dll4 Dlx1 Dmbx1 Dmrta1 Dmwd Dnaaf5 Dnai1 Dnai2 Dnai3
Dnai4 Dnaja1 Dnajb1 Dnajb12 Dnajb4 Dnajb5 Dnajc1 Dnajc3 Dnajc30 Dnal4 Dnali1 Dnm1 Dnm2 Dnm3 Dnmt1 Dnmt3l Dnpep Dock4 Dock6 Dock9 Dop1b Dot1l Dpf1 Dpf3 Dph5
Dph6 Dpm2 Dpm3 Dpp3 Dpy19l3 Dpy19l4 Dpysl2 Dpysl3 Dram2 Drap1 Drc10 Drc3 Drc8 Drosha Dtd1 Dtna Dtnb Dtnbp1 Dtwd2 Dtx4 Dus1l Dusp10 Dusp12 Dusp13 Dusp14
Dusp16 Dusp28 Dusp3 Dusp5 Dusp6 Dusp8 Dxo Dynll1 Dynlrb1 Dyrk1a Dzank1 Dzip3 E130208F15Rik E2f3 E2f8 E4f1 Eaf1 Eaf2 Ears2 Ebag9 Ebna1bp2 Echdc3 Eci1 Eci2 Ecm1
Ecsit Ect2 Eda Edc3 Edrf1 Eea1 Eef1a1 Eef1akmt1 Eef1akmt3 Efcab11 Efna3 Efna4 Efnb2 Egf Egr1 Egr2 Ehbp1 Ehd4 Eif2ak1 Eif2ak3 Eif2b1 Eif2s3x Eif3a Eif3b Eif3c
Eif3e Eif3m Eif4a1 Eif4a2 Eif4e2 Eif4ebp1 Eif4g2 Eif5 Eif5a Eif5b Elac2 Elapor1 Elavl1 Elavl2 Elf2 Elk1 Ell Elmo2 Elmo3 Eloc Elovl1 Elovl6 Elp3 Elp4 Emb
Emc10 Emc2 Emid1 Emilin1 Eml2 Eml5 Emp1 En1 Engase Eno1 Enoph1 Enpp5 Ensa Entpd7 Eny2 Epb41 Epha2 Epha4 Epha7 Ephb3 Ephb4 Epm2aip1 Epo Eps15l1 Eps8
Eps8l2 Erbb2 Ercc2 Ercc6l Erg28 Ergic1 Ergic3 Erh Eri3 Erich1 Erlin1 Ermp1 Espl1 Esrra Esyt1 Esyt2 Etfa Etfdh Ets1 Etv1 Etv4 Etv5 Evi2a Evi2b Evi5l
Exoc1 Exoc4 Exoc5 Exoc7 Exog Exosc1 Exosc4 Exosc5 Exosc8 Ext1 Ext2 Extl2 Eya1 Eya3 Ezh1 F11r F8a Faap24 Fadd Faf1 Fahd1 Fam107b Fam110a Fam111a Fam117a
Fam131a Fam13a Fam161a Fam185a Fam219a Fam219b Fam220a Fam221a Fam222a Fam222b Fam228b Fam229b Fam72a Fam76a Fam76b Fam8a1 Fam98a Fam98c Fancc Fancf Fanci Fank1 Far1 Fasn Fastkd1
Fastkd3 Fbh1 Fblim1 Fbxl12 Fbxl15 Fbxl20 Fbxl3 Fbxl6 Fbxl7 Fbxo16 Fbxo17 Fbxo24 Fbxo28 Fbxo32 Fbxo34 Fbxo36 Fbxo46 Fbxo48 Fbxw7 Fdxr Fem1a Ferry3 Fetub Fgd4 Fgd6
Fgf20 Fgf4 Fgfr2 Fgl2 Fhdc1 Fhit Fhod1 Fhod3 Ficd Fignl1 Fimp1 Fkbp10 Fkbp14 Fkbp15 Fkbp2 Fkbp5 Fkbp7 Fkbp8 Flad1 Flcn Flrt2 Flrt3 Flt3l Flywch1 Fmc1
Fmn1 Fmnl2 Fmnl3 Fmo5 Fmr1 Fn1 Fn3k Fn3krp Fnbp1 Fnbp4 Fndc3a Fnip1 Focad Folr1 Fos Fosb Foxc2 Foxg1 Foxj2 Foxk2 Foxo1 Foxo3 Fpgs Frat1 Frat2
Frem2 Frmd5 Fryl Fsbp Fscn1 Fstl5 Fth1 Fubp1 Fubp3 Fut10 Fut8 Fv1 Fxr1 Fyn Fzd1 Fzd4 Fzr1 G3bp1 Gaa Gabarapl2 Gabbr1 Gadd45a Gale Galk2 Galns
Galnt15 Galnt18 Galnt2 Galnt4 Galnt7 Galr3 Gamt Ganab Ganc Gapdh Gapvd1 Gar1 Garin1b Garin5a Gart Gas2 Gask1b Gast Gatad1 Gatad2a Gatad2b Gatb Gatd1 Gbf1 Gbp4
Gcat Gcnt2 Gcsh Gdap2 Gdi2 Gemin8 Get4 Gfod1 Gfpt1 Gga3 Ggct Ggn Ggps1 Ggt7 Ghitm Gid4 Gins2 Git2 Gjb4 Glcci1 Glce Gle1 Gli2 Gli3 Glipr1
Glis3 Glo1 Glra3 Glrx2 Glrx5 Gls Gls2 Glt28d2 Glul Gm10644 Gm10645 Gm10699 Gm10762 Gm10778 Gm12258 Gm14305 Gm14322 Gm14325 Gm14326 Gm14393 Gm14399 Gm14401 Gm14403 Gm14406 Gm14410
Gm14412 Gm14418 Gm14443 Gm14444 Gm16253 Gm17268 Gm20390 Gm20403 Gm20422 Gm20449 Gm20458 Gm20517 Gm20695 Gm21969 Gm21974 Gm21992 Gm2381 Gm26965 Gm27029 Gm28047 Gm28308 Gm28539 Gm28778 Gm29394 Gm29609
Gm3604 Gm37240 Gm42674 Gm42791 Gm43517 Gm43552 Gm4861 Gm5141 Gm527 Gm5475 Gm6871 Gm973 Gm9936 Gmfg Gna11 Gna12 Gnai3 Gnaq Gnat2 Gnaz Gnb1l Gnb2 Gng7 Gnl1 Gnpat
Gnpnat1 Gnptg Golga2 Golgb1 Golim4 Golph3 Golph3l Golt1b Gopc Gorab Got1 Got2 Gpa33 Gpaa1 Gpalpp1 Gpatch3 Gpbp1 Gpc4 Gpc6 Gpd1l Gpn1 Gpr108 Gpr137 Gpr137c Gpr146
Gpr149 Gpr155 Gpr158 Gpr180 Gpr19 Gpr39 Gprasp3 Gprc5a Gps1 Gpt2 Gramd1a Gramd1b Gramd2b Grb14 Grb2 Greb1l Grem2 Gripap1 Grk4 Grk6 Grpel1 Gse1 Gsk3a Gsn Gstm6
Gstm7 Gtf2e1 Gtf2h1 Gtf2h3 Gtf2h4 Gtf3c2 Gtf3c5 Gtpbp1 Gtpbp2 Gtpbp3 Gtpbp6 Gtse1 Gucd1 Gucy1b1 Guk1 Gusb Gys1 Gzmk H1f8 H2-T24 H2ac11 H2ac13 H2ac22 H2ac23 H2ac4
H2ac6 H2ac7 H2ac8 H2aj H2az1 H2az2 H3c1 H4c1 Hacl1 Hadha Hadhb Hagh Hars1 Hars2 Haus2 Haus3 Haus4 Haus7 Haus8 Hbp1 Hbs1l Hdac10 Hdac4 Hdac5 Hdgfl2
Hdhd3 Heatr5b Hectd1 Hectd3 Hectd4 Heg1 Helb Helq Herc3 Herc4 Herpud1 Herpud2 Hes1 Hes6 Hexb Hexd Hexim1 Hexim2 Hgsnat Hibadh Hic2 Hif3a Higd1a Hinfp Hint2
Hip1 Hip1r Hipk1 Hist1h2ap Hivep1 Hivep2 Hivep3 Hjurp Hk2 Hlf Hltf Hmbox1 Hmg20a Hmgb2 Hmgcr Hmgcs1 Hmgn1 Hmgn5 Hmox1 Hnrnpa0 Hnrnpa1 Hnrnpab Hnrnpc Hnrnpdl Hnrnph3
Hnrnpk Hnrnpl Hnrnpll Hnrnpr Hnrnpul1 Hoga1 Hook1 Hoxa1 Hoxa2 Hoxa3 Hoxa5 Hoxa7 Hoxa9 Hoxb2 Hoxb5 Hoxb6 Hoxb9 Hoxc4 Hoxc5 Hoxc6 Hpcal4 Hpf1 Hps4 Hras Hrh1
Hs2st1 Hs3st3b1 Hscb Hsd17b11 Hsd17b12 Hsd17b14 Hsdl2 Hsf2 Hsp90ab1 Hsp90b1 Hspa13 Hspa14 Hspa1b Hspa2 Hspa5 Hspa8 Hspa9 Hspb6 Hspbap1 Htr1b Htra1 Hvcn1 Hyal1 Hycc1 Hycc2
Hykk Hyls1 Ice1 Id2 Id4 Idh3g Idi1 Ids Ier5 Ier5l Ifi204 Ifitm2 Ifrd1 Ift122 Ift140 Ift22 Ift27 Ift43 Ift46 Ift52 Ift80 Iftap Igf2bp3 Igfbp4 Iglon5
Igsf10 Igsf8 Igsf9b Ik Il11ra1 Il17rd Il1r1 Il1rl1 Il1rn Il3ra Il4i1 Ilf2 Ilf3 Ilkap Immp1l Imp4 Impact Incenp Ing1 Ing3 Ing4 Inha Inhba Inhbe Inip
Inka1 Inka2 Inpp5a Inpp5b Insig1 Insig2 Ints12 Ints3 Ints6 Ints6l Ints9 Ip6k1 Ip6k2 Ipo13 Ipo4 Ipo9 Ipp Ippk Iqcc Iqgap1 Iqgap2 Iqsec1 Irag2 Irf3 Irf8
Irs2 Irx1 Irx2 Irx3 Irx5 Isca1 Isca2 Isg20 Isoc2a Isoc2b Ist1 Itch Itfg1 Itga1 Itga2b Itgb1 Itgb2 Itgb5 Itgb6 Itgb7 Itln1 Itprid2 Itsn1 Ivd Izumo4
Jag2 Jakmip1 Jarid2 Jdp2 Jmjd1c Jmjd6 Josd1 Jpt1 Jpt2 Jun Junb Jup Kank3 Kansl1 Kansl2 Kantr Kars1 Kash5 Kat5 Kat6b Kat7 Katnal1 Katnal2 Kbtbd8 Kcnab2
Kcnd1 Kcnh2 Kcnip2 Kcnj2 Kctd10 Kctd2 Kctd7 Kctd9 Kdm4a Kdm4b Kdm4d Kdm5b Kdm6a Khdc4 Khdrbs2 Khsrp Kiaa0895 Kiaa1522 Kidins220 Kif15 Kif17 Kif18a Kif1b Kif22 Kif24
Kifbp Kifc2 Kin Klf3 Klf5 Klf9 Klhdc3 Klhdc4 Klhdc8a Klhl10 Klhl2 Klhl25 Klhl36 Klhl42 Klra1 Klra2 Kmt2a Kmt5a Kmt5c Kntc1 Krcc1 Kremen1 Kri1 Krit1 Krt13
Krt80 Krt86 Krtap2-22 Ksr1 Ksr2 Kxd1 Lactb Lactb2 Lamb2 Lamtor3 Lamtor4 Lancl1 Large2 Larp1b Lars1 Las1l Lasp1 Lats1 Lats2 Lck Lcorl Ldha Lefty1 Leprot Letm2
Lfng Lgals1 Lgals3bp Lgmn Lgr4 Lhfpl2 Lhx9 Lias Limd1 Limd2 Limk1 Limk2 Lin37 Lin52 Lin54 Lipa Litaf Lix1 Lix1l Lman2 Lman2l Lmbr1l Lmbrd2 Lmna Lmntd1
Lmo4 Lmod1 Lmtk2 Lmtk3 Lnx1 Lnx2 Lonp1 Lonp2 Lpar4 Lpcat3 Lpin1 Lpin3 Lpp Lratd1 Lrch4 Lrfn4 Lrig1 Lrig2 Lrmda Lrp10 Lrp11 Lrpap1 Lrr1 Lrrc10b Lrrc15
Lrrc17 Lrrc24 Lrrc27 Lrrc28 Lrrc3 Lrrc45 Lrrc56 Lrrc57 Lrrcc1 Lrrfip1 Lrrn3 Lrtm2 Lsm1 Lsm14a Lsm4 Lsp1 Lss Lta4h Ltbp1 Ltbp4 Ltn1 LTO1 Ltv1 Lurap1l Lyrm7
Lyset Lyst Lyz1 Lyzl4 Lzts1 Lzts3 M6pr Mab21l3 Maco1 Macrod2 Mad1l1 Maf Maf1 Mafa Mafg Magi2 Magi3 Magohb Malsu1 Mamdc4 Maml1 Mamstr Man1a Man1c1 Manea
Manf Map1lc3b Map2k6 Map2k7 Map3k11 Map3k12 Map3k3 Map3k4 Map3k7cl Map3k9 Map4k3 Map9 Mapk1 Mapk12 Mapk1ip1l Mapk7 Mapk8ip3 Mapk9 Mapre1 Mapre2 Marchf10 Marchf2 Marchf3 Mars1 Maskbp3
Mast3 Mast4 Mat2a Mat2b Matn3 Matr3 Mau2 Mavs Mbd2 Mbd3 Mbd4 Mbd6 Mbip Mbnl1 Mbnl2 Mboat2 Mboat7 Mbp Mc1r Mc3r Mcam Mcee Mcm2 Mcm3 Mcm7
Mcoln1 Mcpt8 Mcts1 Mcu Mcub Mdc1 Mdh1 Me2 Mea1 Meak7 Mecom Mecp2 Med1 Med13l Med14 Med19 Med20 Med24 Med25 Med27 Med29 Med30 Med7 Mef2c Mef2d
Megf8 Megf9 Mei4 Meis1 Meis2 Men1 Mepce Mettl14 Mettl15 Mettl21a Mettl22 Mettl23 Mettl4 Mettl6 Mettl9 Mex3a Mex3b Mex3c Mfge8 Mfsd12 Mgat1 Mgat2 Mgat4a Mgat4b Mgst2
Mia3 Mical2 Micos10 Micos13 Micu3 Midn Mief1 Mief2 Mier1 Mif4gd Miga2 Miip Mindy1 Mindy3 Mindy4 Mink1 Misfa Mitf Mkks Mknk2 Mlf2 Mlh1 Mllt1 Mlxip Mlycd
Mmachc Mmd Mmp9 Mms19 Mms22l Mmut Mnd1 Mnt Moap1 Mob1a Mob3a Mob3c Mocs1 Mocs2 Mogat1 Mogs Mon1b Morc2a Morc4 Morf4l2 Morn4 Mosmo Mov10 Mov10l1 Mpdu1
Mphosph10 Mphosph8 Mpnd Mpp2 Mpp3 Mpp7 Mprip Mpv17 Mpv17l2 Mpzl1 Mre11a Mrfap1 Mrm1 Mrm2 Mroh1 Mrpl18 Mrpl23 Mrpl28 Mrpl33 Mrpl34 Mrpl36 Mrpl37 Mrpl4 Mrpl41 Mrpl45
Mrpl46 Mrpl51 Mrpl9 Mrps11 Mrps12 Mrps14 Mrps16 Mrps17 Mrps18c Mrps31 Mrps7 Mrtfa Msantd3 Msh5 Msl3 Msl3l2 Msmo1 Msrb1 Mst1 Mtarc2 Mtch1 Mtch2 Mterf2 Mtfmt Mtfr1
Mtfr1l Mtfr2 Mthfd1 Mthfr Mtmr10 Mtmr11 Mtmr12 Mtmr3 Mtmr6 Mtnap1 Mto1 Mtor Mtr Mtrr Mtx1 Muc1 Mul1 Mus81 Mvb12a Mvd Mxd1 Mxd3 Mxd4 Mxi1 Mxra8
Mybpc1 Mycbp2 Mycbpap Mycl Mycn Mydgf Myh10 Myh14 Myh9 Myl6 Myl6b Mylip Mynn Myo10 Myo6 Myo9b Mzf1 Mzt1 Naa10 Naa60 Naa80 Naaa Nab2 Nabp2 Nacc2
Nadk Nadk2 Naga Nap1l1 Nap1l3 Nap1l4 Napa Napepld Narf Nat10 Nat8f1 Natd1 Naxd Nbas Nbeal1 Nbr1 Ncald Ncam1 Ncapd2 Nck1 Nck2 Ncoa2 Ncoa6 Ncoa7 Ncs1
Ndel1 Ndrg1 Ndrg3 Ndrg4 Ndufa11 Ndufa2 Ndufa3 Ndufaf8 Ndufb10 Ndufb11 Ndufb3 Ndufb7 Ndufb9 Ndufs2 Ndufs5 Nek1 Nek9 Nelfa Nemp1 Nes Neu1 Neurl4 Nf2 Nfat5 Nfatc2
Nfatc2ip Nfatc3 Nfe2l1 Nfe2l2 Nfic Nfil3 Nfkb1 Nfkbia Nfkbil1 Nfya Nfyc Ngdn Niban2 Nicn1 Ninj2 Nipal3 Nisch Nit2 Nkrf Nktr Nkx3-2 Nlgn2 Nlk Nme1 Nme2
Nme3 Nmnat2 Nmnat3 Nmrk1 Nnmt Nnt Nol4 Nol6 Nolc1 Nono Nop14 Nosip Nova1 Npc2 Npdc1 Nphp4 Nppa Nr1d1 Nr2c2 Nr2f1 Nr3c2 Nrbp1 Nrip1 Nrip3 Nrn1l
Nrp1 Nrsn1 Nrxn2 Nsd3 Nsf Nsmce1 Nsrp1 Nsun2 Nsun4 Nsun6 Nt5c Nt5c3 Nt5c3b Nt5m Ntan1 Ntpcr Nuak1 Nuak2 Nub1 Nubp2 Nubpl Nucleolin Nudcd3 Nudt1 Nudt13
Nudt16 Nudt2 Nufip1 Nufip2 Numb Nup42 Nup50 Nup85 Nup88 Nup93 Nus1 Nusap1 Nwd1 Nxpe3 Nxt1 Oard1 Oaz1 Obsl1 Ociad1 Odad3 Odr4 Ogdh Ogfod2 Ogfod3 Ogfrl1
Ogg1 Oip5 Oit3 Olfm4 Olfml2b Olig1 Olig3 Omp Onecut2 Opn1sw Orai3 Orc1 Orc2 Orc3 Ormdl1 Ormdl3 Os9 Osbp Osbpl2 Osbpl3 Osbpl8 Osbpl9 Oscar Osmr Otogl
Otub2 Otud4 Otud5 Otud7b Otulinl Otx1 Oxct1 Oxnad1 Oxr1 Oxsm Oxsr1 P2rx3 P3h4 P4hb Pabir1 Pabir2 Pabpc4 Pabpn1 Pacrg Pacrgl Pacsin1 Pacsin2 Padi2 Paf1 Pafah1b1
Pafah1b2 Pafah2 Pag1 Paics Paip2b Pak2 Pak4 Palld Pam Pan2 Pank2 Panx1 Papola Paqr3 Paqr8 Pard3 Parp2 Parp3 Parp8 Parva Pask Pate2 Patl1 Patl2 Pax2
Pax5 Pax8 Pax9 Paxx Pbdc1 Pbld1 Pbld2 Pbx1 Pbx2 Pbx3 Pbx4 Pcbp4 Pcdh10 Pcdhgc3 Pcdhgc5 Pced1a Pcf11 Pcgf1 Pcgf2 Pclaf Pcm1 Pcmtd1 Pcnp Pcnx3 Pcnx4
Pcolce Pcp4l1 Pcsk4 Pctp Pcx Pcyox1l Pcyt1a Pdcd11 Pdcd6ip Pdcl Pdcl3 Pde10a Pde4a Pde4dip Pde6d Pde7b Pdgfra Pdgfrb Pdhb Pdhx Pdia3 Pdia4 Pdia6 Pdlim5 Pdp2
Pdpk1 Pds5a Pds5b Pdss1 Pdzd11 Pdzd2 Pdzd7 Pdzk1ip1 Peak1 Pear1 Peds1 Pef1 Peg3 Pelo Pelp1 Per1 Per2 Per3 Pes1 Pet100 Pex13 Pex16 Pfas Pfkfb4 Pfkl
Pfn4 Pgap2 Pgap3 Pgbd5 Pgd Pgk1 Pgk2 Pgp Pgrmc2 Pgs1 Phactr4 Phc3 Pheta1 Pheta2 Phf13 Phf19 Phf21b Phf5a Phgr1 Phkb Phkg1 Phkg2 Phpt1 Phtf1 Phtf2
Phykpl Pi4k2a Picalm Pidd1 Pierce2 Piezo2 Pigm Pigs Pigyl Pik3ca Pim3 Pimreg Pin1 Pip4k2b Pip4p1 Pir Pithd1 Pitpnm1 Pitpnm2 Pitpnm3 Pitrm1 Pitx2 Piwil2 Pja2 Pkdcc
Pkm Pkn2 Pknox1 Pknox2 Pla2g15 Pla2g6 Plaa Plaat3 Plag1 Plau Plcb3 Plcg1 Plcl1 Plcl2 Plcxd1 Pld3 Plec Plekha6 Plekhb2 Plekhg4 Plekhh2 Plekhh3 Plekho1 Plgrkt Plin3
Plk2 Plpp5 Pls1 Pls3 Plscr1 Plxnd1 Pmf1 Pmp22 Pms1 Pms2 Pnkd Pnn Pnpla2 Pnpla6 Pnpla7 Pnpo Pnrc1 Poc1a Poc5 Podxl Podxl2 Pold2 Poldip3 Polg Poli
Polk Poln Polr1d Polr2a Polr2i Polr2l Polr2m Polr3b Polr3f Polrmt Pomgnt1 Pop4 Pop5 Pop7 Popdc2 Por Pou2f1 Pou3f3 Pou3f4 Pou6f1 Ppard Ppargc1a Ppat Ppdpf Ppfia3
Ppfibp1 Ppia Ppib Ppip5k1 Ppm1a Ppm1b Ppm1h Ppm1k Ppm1m Ppp1ca Ppp1cb Ppp1r12a Ppp1r16a Ppp1r1b Ppp1r35 Ppp1r3e Ppp1r3f Ppp1r7 Ppp2r1a Ppp2r3c Ppp2r3d Ppp2r5a Ppp2r5b Ppp2r5e Ppp3ca
Ppp3r1 Ppp6c Ppp6r3 Ppt1 Ppt2 Ppwd1 Pradc1 Praf2 Pramel12 Prc1 Prcp Prdm10 Prdm11 Prdm9 Prdx6 Preb Prep Prex2 Prickle1 Prickle2 Prim1 Prkaca Prkar1b Prkar2a Prkcsh
Prkd2 Prkn Prmt2 Prmt3 Prmt5 Prmt7 Prop1 Prorp Proser3 Prpf31 Prpf38a Prpf40a Prpf8 Prpsap1 Prr11 Prr13 Prr19 Prr3 Prr5 Prrc1 Prrg2 Prss16 Prss46 Psap Psat1
Psenen Pskh1 Psma1 Psma5 Psma7 Psmb3 Psmb4 Psmb6 Psmc3 Psmc3ip Psmc4 Psmc6 Psmd4 Psmd5 Psmd8 Psme3ip1 Psmg2 Psph Psrc1 Ptbp1 Ptch1 Ptdss1 Ptges3l Ptgr2 Ptgs1
Ptma Ptms Ptn Ptpa Ptpn1 Ptpn13 Ptpn18 Ptpn22 Ptpn23 Ptpn4 Ptpn6 Ptprk Ptrh2 Pttg1 Pus10 Pusl1 Pwwp2a Pxk Pxmp4 Pxn Pycr1 Pycr3 Pygb Pygo2 Pyroxd1
Pyroxd2 Qpctl Qrsl1 Qtgal R3hdm1 Rab10 Rab11a Rab11b Rab11fip2 Rab13 Rab14 Rab18 Rab28 Rab32 Rab34 Rab35 Rab39a Rab3a Rab3il1 Rab40b Rab40c Rab43 Rab5b Rab5c Rab7
Rab8a Rabgef1 Rabl3 Rac1 Racgap1 Rack1 Rad17 Rad51 Rad51ap1 Rad51d Rad54l Rad54l2 Rad9b Radil Ralgapb Ralgps1 Ranbp1 Rap2a Rapgef1 Rapgef2 Rarb Rars2 Rasa4 Rasal2 Rasl12
Rassf1 Rb1 Rbfox2 Rbl2 Rbm10 Rbm12b2 Rbm14 Rbm15 Rbm15b Rbm18 Rbm25 Rbm27 Rbm39 Rbm4 Rbm42 Rbm46 Rbm4b Rbm5 Rbms3 Rbmx Rbmx2 Rbmxl2 Rbpj Rbsn Rcan1
Rccd1 Rcl1 Rcor1 Rcor2 Rdh11 Rdh13 Rdh5 Recql Recql5 Reep6 Rell1 Rell2 Rere Rexo4 Rfc5 Rfng Rftn1 Rfx1 Rfx2 Rfx3 Rgma Rgmb Rgs2 Rgs3 Rgs9bp
Rhcg Rhd Rheb Rhob Rhof Rhot1 Rhpn1 Rhpn2 Ribc1 Ric8a Ric8b Rilpl2 Rin1 Ring1 Ripk2 Rita1 Rmc1 Rmdn1 Rmi1 Rmi2 Rnd1 Rnf121 Rnf122 Rnf123 Rnf13
Rnf135 Rnf14 Rnf144b Rnf157 Rnf166 Rnf185 Rnf187 Rnf19a Rnf20 Rnf214 Rnf26 Rnf34 Rnf4 Rnf40 Rnf44 Rnf5 Rnft1 Rnh1 Rnls Ro60 Rogdi Rora Rorb Rorc Rp2
Rpa1 Rpa3 Rpain Rpgrip1 Rpl10 Rpl13 Rpl18a Rpl22l1 Rpl27 Rpl3 Rpl31 Rpl34 Rpl35 Rpl36a Rpl9 Rplp0 Rplp1 Rpn2 Rpp40 Rprd1b Rprd2 Rps14 Rps18 Rps19 Rps24
Rps26 Rps29 Rps5 Rps6 Rps6ka2 Rps6ka5 Rps6kb1 Rps6kb2 Rps6kc1 Rptor Rpusd1 Rpusd2 Rpusd3 Rragc Rras Rrbp1 Rreb1 Rrm1 Rrp1b Rrs1 Rsbn1 Rsbn1l Rsf1 Rsph1 Rsph4a
Rspry1 Rsrc1 Rsrc2 Rsrp1 Rsu1 Rtn3 Rtn4 Rtn4ip1 Rtraf Rundc1 Rundc3b Runx3 Rusc2 Ruvbl1 Ruvbl2 Rwdd1 Rwdd4a Rxra S100a2 S100a3 S100pbp Sae1 Sall4 Samd12 Samd8
Samtor Sanbr Sap30bp Sap30l Sapcd2 Sar1a Saraf Sars2 Sart1 Satb2 Sbf1 Scai Scarb1 Sccpdh Scd1 Scfd1 Schip1 Sclt1 Scrn3 Scx Scyl2 Sdc2 Sdccag8 Sdf2 Sdf4
Sdhaf2 Sdhb Sdhd Sec11c Sec13 Sec14l5 Sec16a Sec16b Sec22a Sec23a Sec24d Sec61bl Selenof Selenoi Selenok Selenoo Sema3c Sema6c Senp1 Senp2 Sephs2 Sepsecs Septin11 Septin9 Serhl
Serinc1 Serinc3 Serpine1 Sertad2 Sertad3 Sesn1 Sesn2 Sestd1 Set Setd1a Setd3 Setd5 Setd7 Setx Sf1 Sf3a2 Sf3a3 Sfpq Sfr1 Sfrp1 Sft2d1 Sfxn1 Sfxn3 Sfxn5 Sgca
Sgsm1 Sgta Sh2b3 Sh2d3c Sh3bp5 Sh3bp5l Sh3d19 Sh3glb1 Sh3rf3 Sharpin Shb Shc1 Shcbp1 Shf Shisa5 Shisa7 Shkbp1 Shld1 Shmt1 Shoc2 Shox2 Shpk Shroom4 Siah1b Sim1
Sin3a Sirt4 Siva1 Six2 Six3 Six4 Six5 Six6 Ska2 Skida1 Skp2 Slain1 Slbp Slc11a1 Slc12a9 Slc16a2 Slc18a1 Slc19a2 Slc1a4 Slc1a5 Slc22a5 Slc23a4 Slc25a19 Slc25a20 Slc25a25
Slc25a28 Slc25a32 Slc25a42 Slc25a44 Slc25a46 Slc25a5 Slc25a51 Slc26a2 Slc27a6 Slc30a10 Slc30a9 Slc31a1 Slc35a4 Slc35b2 Slc35e1 Slc35f5 Slc38a2 Slc39a1 Slc39a13 Slc39a14 Slc39a3 Slc39a6 Slc39a9 Slc41a1 Slc43a2
Slc43a3 Slc45a4 Slc46a3 Slc49a3 Slc49a4 Slc4a7 Slc4a8 Slc52a2 Slc5a6 Slc66a3 Slc68a2 Slc6a6 Slc6a8 Slc75a1 Slc7a1 Slc7a11 Slc7a6 Slc7a6os Slc7a7 Slc9a1 Slc9a5 Slco1a5 Slco3a1 Slf2 Slirp
Slit3 Slk Slmap Slx4ip Smad1 Smad2 Smad3 Smad6 Smarcal1 Smarcd2 Smc1a Smc3 Smc4 Smcr8 Smdt1 Smg6 Smg7 Smg9 Smim10l1 Smim14 Smim7 Smoc1 Smpd1 Smpd2 Smurf2
Smyd2 Smyd4 Snai2 Snapc2 Snapc5 Snapin Sncb Snd1 Snip1 Snrnp35 Snrnp40 Snrpd1 Snrpd2 Snrpd3 Snrpg Snx12 Snx14 Snx15 Snx25 Snx30 Snx32 Snx6 Snx8 Socs5 Sohlh2
Son Sord Sort1 Sox11 Sox4 Sox9 Sp1 Sp2 Sp3 Sp4 Sp9 Spaca6 Spag1 Spag9 Sparcl1 Spata13 Spata25 Spc24 Spc25 Specc1 Specc1l Spef1l Speg Spg21 Spic
Spns3 Spopl Spout1 Sppl3 Spred3 Sprr1a Spry1 Spryd3 Spryd7 Spsb3 Sptb Sptbn1 Sptbn4 Sptlc1 Srd5a1 Srebf1 Srf Srgap2 Srgap3 Srm Srp14 Srpk2 Srpra Srsf4 Srsf6
Ss18l1 Ss18l2 Ssbp2 Ssbp3 Ssc4d Ssr3 Ssr4 Sstr2 St13 St7l Stac2 Stac3 Stag1 Stambp Stard13 Stard3nl Stat3 Steap4 Stil Stim2 Stip1 Stk11 Stk11ip Stk25 Stk32c
Stk40 Stn1 Stoml2 Ston1 Ston2 Stox1 Stpg1 Stradb Strap Strip1 Strn3 Stt3a Stt3b Stx12 Stx16 Stx17 Stx1a Stx4a Stx5a Stx7 Stxbp5 Stxbp5l Styx Sub1 Sucla2
Suco Sufu Sugp2 Sult4a1 Sumf1 Sumf2 Sumo2 Sumo3 Sun1 Sun2 Supt20 Suv39h1 Suz12 Svep1 Swi5 Swsap1 Sycp3 Syde2 Synj2 Synpo Synrg Syp Sys1 Syt1 Syt17
Tab3 Tacc3 Taco1 Tada2b Taf1 Taf15 Taf1d Taf4 Taf6 Taf9 Tafa2 Tanc2 Tango2 Taok1 Taok3 Tapbp Tarbp1 Tars2 Tars3 Tatdn2 Tbc1d10a Tbc1d10b Tbc1d10c Tbc1d13 Tbc1d14
Tbc1d17 Tbc1d22b Tbc1d23 Tbc1d31 Tbc1d32 Tbc1d8b Tbcd Tbcel Tbck Tbl2 Tbl3 Tbp Tbx18 Tcaf1 Tcaim Tcea1 Tceal8 Tceal9 Tcerg1 Tcf24 Tcf25 Tcf3 Tcf4 Tcf7l2 Tchp
Tcp1 Tdp1 Tdrkh Tdrp Tead2 Tec Tecr Tedc1 Tef Tefm Ten1 Tenm4 Tent2 Tent4a Tent4b Tent5b Tepsin Terb2 Terf1 Terf2ip Tesc Tesk2 Tesmin Tet2 Tex101
Tfap4 Tfb1m Tfdp2 Tfeb Tfg Tfip11 Tfpt Tgfbr2 Tgfbr3 Tgfbrap1 Tgif1 Tgif2 Tgm2 Thap1 Thap7 Thbs3 Them6 Thg1l Thoc1 Thop1 Thrap3 Tia1 Ticam1 Tigar Tigd3
Tigd5 Timeless Timm10 Timm17a Timm44 Timm8b Timp1 Timp3 Tiprl Tirap Tlcd2 Tle1 Tle4 Tle6 Tln1 Tm2d2 Tm4sf1 Tm7sf2 Tm7sf3 Tm9sf4 Tma16 Tma7 Tmbim1 Tmbim6 Tmc6
Tmc8 Tmco6 Tmed1 Tmed2 Tmed5 Tmem108 Tmem109 Tmem11 Tmem120b Tmem126b Tmem127 Tmem129 Tmem131l Tmem132d Tmem135 Tmem144 Tmem14c Tmem158 Tmem160 Tmem161a Tmem163 Tmem164 Tmem165 Tmem170 Tmem170b
Tmem198 Tmem217 Tmem218 Tmem256 Tmem270 Tmem45a Tmem60 Tmem63a Tmem87a Tmem9 Tmem95 Tmem97 Tmf1 Tmprss11f Tmsb15b1 Tmsb15b2 Tmsb15l Tmsb4x Tmtc3 Tmtc4 Tmub1 Tmx2 Tnfaip2 Tnfaip3 Tnfaip6
Tnfaip8 Tnfaip8l3 Tnfrsf19 Tnfrsf1a Tnfrsf1b Tnfrsf23 Tnfsf12 Tnfsfm13 Tnik Tnip1 Tnip2 Tnks Tnks2 Tnnt1 Tnrc18 Tnrc6b Tns1 Tob1 Tollip Tom1l1 Tom1l2 Tomm20 Tomm40 Tomm40l Tomm70a
Top2a Top2b Top3a Tor1aip1 Tor1aip2 Tpbg Tpcn1 Tpcn2 Tpm1 Tpm2 Tpm3 Tpm4 Tpp2 Tppp Tpr Tprg1l Tprn Tpst2 Tpx2 Tra2a Traf1 Traf2 Traf6 Traf7 Trafd1
Traip Traj31 Trappc10 Trappc11 Trappc13 Trappc2b Trappc2l Trappc3 Trex1 Trib2 Trim21 Trim23 Trim24 Trim32 Trim34b Trim44 Trim45 Trim59 Trim6 Trim67 Trim68 Trio Triobp Trip12 Trip4
Triqk Trmt1 Trmt10b Trmt10c Trmt2a Trnp1 Troap Trp53bp1 Trpm1 Trpm8 Trrap Tsacc Tsc1 Tsc22d1 Tsc22d4 Tsen34 Tsen54 Tshz1 Tsn Tspan11 Tspan12 Tspan15 Tspan2 Tspan3 Tspan31
Tspan33 Tspan4 Tspyl1 Tspyl2 Tsr3 Tssc4 Ttbk2 Ttc1 Ttc14 Ttc23 Ttc33 Ttc39a Ttc39c Ttc7 Tti1 Tti2 Ttll10 Ttll11 Ttll5 Ttyh3 Tuba1a Tubb2b Tubb4b Tubb6 Tubd1
Tulp2 Tulp4 Tusc2 Tusc3 Txlna Txn2 Txndc11 Txndc12 Txndc15 Txndc16 Txndc9 Txnl1 Txnrd1 Tyro3 Tyw1 U2af1l4 Uap1 Uba1 Uba52 Ubac1 Ubald1 Ube2a Ube2b Ube2c Ube2e2
Ube2f Ube2h Ube2o Ube2q1 Ube2s Ubfd1 Ubl5 Ublcp1 Ubp1 Ubr2 Ubtd1 Ubxn1 Ubxn6 Uchl5 Uevld Ufd1 Ufm1 Uggt2 Ugp2 Uhrf2 Ulbp1 Ulk1 Ulk4 Umad1 Unc13a
Unc13b Unc5cl Ung Unkl Upf2 Upp1 Uprt Uqcrc1 Urod Usb1 Use1 Usf2 Usf3 Ushbp1 Usp1 Usp12 Usp19 Usp2 Usp20 Usp22 Usp27x Usp29 Usp32 Usp33 Usp36
Usp4 Usp42 Usp48 Usp5 Usp53 Usp6nl Utp11 Utp6 Uvrag Uxs1 Vac14 Vamp1 Vamp2 Vamp3 Vamp5 Vamp8 Vapa Vbp1 Vcam1 Vcf1 Vcp Vegfa Vegfd Vezt Vgf
Vgll4 Vill Vim Vipr1 Vkorc1 Vma22 Vmac Vmp1 Vps11 Vps13a Vps13c Vps25 Vps26b Vps28 Vps29 Vps33a Vps35 Vps36 Vps37d Vps45 Vps4b Vps51 Vps53 Vrk1 Vrk3
Vstm5 Vti1b Vwa1 Wasf2 Washc2 Wbp1 Wbp11 Wbp1l Wbp2 Wdcp Wdfy3 Wdpcp Wdr13 Wdr19 Wdr24 Wdr3 Wdr4 Wdr45 Wdr47 Wdr48 Wdr59 Wdr62 Wdr7 Wdr74 Wdr75
Wdr91 Wdtc1 Wfs1 Whamm Whr1 Wipf2 Wipi1 Wiz Wnk2 Wnt1 Wnt3 Wnt5a Wscd2 Wtap Xab2 Xndc1 Xntrpc Xpnpep3 Xpo1 Xrcc3 Xrcc5 Xrn1 Xxylt1 Yars1 Ybx1
Yeats4 Yif1a Yif1b Yipf2 Yipf4 Yipf5 Yju2 Yju2b Ypel2 Ypel4 Ypel5 Ywhaz Yy1 Zbtb10 Zbtb18 Zbtb20 Zbtb22 Zbtb24 Zbtb3 Zbtb35 Zbtb38 Zbtb40 Zbtb45 Zbtb5 Zbtb7a
Zbtb7b Zbtb8b Zc3h6 Zc3h7a Zc4h2 Zcchc14 Zcchc17 Zcchc9 Zcwpw1 Zdhhc12 Zdhhc13 Zdhhc16 Zdhhc24 Zdhhc5 Zdhhc9 Zer1 Zfand2a Zfand6 Zfp1003 Zfp1004 Zfp1005 Zfp1006 Zfp1008 Zfp101 Zfp110
Zfp119a Zfp119b Zfp120 Zfp141 Zfp142 Zfp143 Zfp146 Zfp157 Zfp160 Zfp174 Zfp219 Zfp236 Zfp251 Zfp267 Zfp27 Zfp277 Zfp280c Zfp281 Zfp300 Zfp319 Zfp322a Zfp324 Zfp326 Zfp345 Zfp365
Zfp367 Zfp369 Zfp36l1 Zfp384 Zfp386 Zfp39 Zfp40 Zfp408 Zfp414 Zfp418 Zfp426 Zfp442 Zfp446 Zfp457 Zfp458 Zfp46 Zfp473 Zfp51 Zfp516 Zfp521 Zfp57 Zfp574 Zfp597 Zfp598 Zfp599
Zfp619 Zfp622 Zfp644 Zfp646 Zfp655 Zfp667 Zfp668 Zfp672 Zfp68 Zfp687 Zfp691 Zfp696 Zfp697 Zfp703 Zfp708 Zfp710 Zfp712 Zfp715 Zfp74 Zfp759 Zfp763 Zfp768 Zfp788 Zfp791 Zfp799
Zfp808 Zfp809 Zfp810 Zfp820 Zfp825 Zfp84 Zfp866 Zfp867 Zfp868 Zfp87 Zfp871 Zfp91 Zfp932 Zfp935 Zfp936 Zfp937 Zfp938 Zfp942 Zfp945 Zfp948 Zfp949 Zfp950 Zfp951 Zfp958 Zfp959
Zfp960 Zfp961 Zfp963 Zfp970 Zfp971 Zfp972 Zfp975 Zfp976 Zfp977 Zfp994 Zfp995 Zfp998 Zfpl1 Zfpm1 Zfpm2 Zfr Zfyve21 Zhx1 Zhx3 Zic3 Zic5 Zkscan14 Zkscan6 Zmat2 Zmat4
Zmym5 Zmym6 Zmynd8 Znhit3 Znrf2 Zranb3 Zscan20 Zscan25 Zscan26 Zswim1 Zswim3 Zswim4 Zswim8 Zwint Zzef1
